GO term: peptide lactyltransferase (ATP-dependent) activity
Species: Mus musculus
Database: Gene Ontology annotations
Description: Catalysis of the reaction: lactate + ATP + L-lysyl-[protein] = N(6)-lactoyl-L-lysyl-[protein]+ AMP + diphosphate. Can also act on free lactate.
Identifier: GO:0141207
Synonyms: peptide lactyltransferase (ATP dependent) activity
Parent terms: is a ligase activity, forming phosphoric ester bonds; is a catalytic activity, acting on a protein
Aspect: molecular function
Evidence codes: IDA direct assay; IEA electronic annotation; ISO sequence orthology; ISS sequence or structural similarity

Genes annotated directly (2):
- Aars1 (alanyl-tRNA synthetase 1): enables, ISS; IEA; ISO
- Aars2 (alanyl-tRNA synthetase 2, mitochondrial): enables, IDA (has input Cgas; part of negative regulation of cGAS/STING signaling pathway) PMID:39322678; IEA; ISO
